2-Phospho-D-glycerate
Homo sapiens, Harmonizome dataset MW Enzyme Metabolite Associations

Link: https://www.kegg.jp/entry/C00631
Set type: metabolite
Association: protein-metabolite associations from low-throughput or high-throughput metabolomics studies
Measurement: association by data aggregation

Genes (8):
BPGM, ENO1, ENO2, ENO3, GLYCTK, MINPP1, PGAM1, PGAM2
